Gene set: PMC10931770__F2
Species: Homo sapiens
Database: Harmonizome dataset PFOCR Pathway Figure Associations 2024
Description: Positive and negative regulation of osteoclast differentiation (Pathway Figure Optical Character Recognition, )
Study: PMC10931770
Link: https://pfocr.wikipathways.org/figures/PMC10931770__F2.html
Set type: pathway
Association: protein-pathway associations extracted from figures in published literature
Measurement: association by literature curation

Genes (11):
ATF4 CX3CL1 CXCL12 EBP JDP2 NFATC1 PAX5 TAB1 TAB2 TRAF6 TREM2
